GO term: germ cell development
Species: Bos taurus
Database: Gene Ontology annotations
Description: The process whose specific outcome is the progression of an immature germ cell over time, from its formation to the mature structure (gamete). A germ cell is any reproductive cell in a multicellular organism.
Identifier: GO:0007281
Synonyms: germ-cell development
Parent terms: is a developmental process involved in reproduction; is a cellular process involved in reproduction in multicellular organism; is a cell development; part of gamete generation
Child terms with annotated genes: spermatid development (126); oogenesis (39); oocyte development (22); genomic imprinting (3)
Aspect: biological process
Evidence codes: IBA biological aspect of ancestor; IEA electronic annotation; ISS sequence or structural similarity

Genes annotated directly (3):
- STAU2 (staufen double-stranded RNA binding protein 2): involved in, IBA
- ACVR1 (activin A receptor type 1): involved in, ISS
- DDX4 (DEAD-box helicase 4): involved in, IBA

Genes annotated directly: involved in, IEA (12):
- DSP (desmoplakin)
- DAZL (deleted in azoospermia like)
- DND1 (DND microRNA-mediated repression inhibitor 1)
- TDRD5 (tudor domain containing 5)
- TCP11 (t-complex 11)
- NANOS3 (nanos C2HC-type zinc finger 3)
- RNF2 (ring finger protein 2)
- LOC112445065 (germ cell-less protein-like 1)
- BOLL (boule homolog, RNA binding protein)
- G3N038
- SNRNP27 (small nuclear ribonucleoprotein U4/U6.U5 subunit 27)
- LOC112445444 (germ cell-less protein-like 2)

Further genes annotated to more specific terms (163):
A0A3Q1MGV5, A0AAA9T7D1, ABHD2, ACRBP, ACTL7A, ACTL9, ADAD2, ADGB, ADGRG2, AGFG1, AGFG2, ARMC12, ARMC2, ASB14, BMPR1B, BRDT, BSP1, BSP3, BSP5, C10H14orf39, CABYR, CATSPER2, CATSPER3, CATSPER4, CATSPERB,
CATSPERD, CATSPERE, CATSPERZ, CCDC146, CCDC181, CCDC42, CCDC62, CCDC63, CCER1, CCIN, CEP131, CFAP157, CFAP20, CFAP206, CFAP43, CFAP53, CFAP58, CFAP61, CFAP97D1, CFTR, CHD5, CIB1, CTCFL, CYLC1, DCAF13,
DDX25, DEFB1, DNAH1, DNAH12, DNAH3, DNAH7, DNMT3L, DPY19L2, DRC7, DRC9, EDN1, EDNRA, EFCAB9, ELSPBP1, F1MJB9, FNDC3A, FNDC8, FXR1, GALNTL5, GARIN1A, GARIN1B, GK2, H2BC1, HORMAD1, IFT81,
IHO1, IQCF1, IZUMO3, KAT5, KAT8, KLC3, KMT2D, LOC100126230, LOC100299268, LRRC46, MARF1, MEI4, MEIG1, MEIOC, MOS, NANOS2, NECTIN2, NME5, NPM2, NPPC, PABPC1L, PCSK4, PDCL2, PFN4, PGRMC1,
PIWIL1, PIWIL2, PLD6, PLN, PRKACA, PRM1, PRM2, PRMT7, PSME4, PTGS2, PTN, RAB24, RBM46, REC114, RFX2, RIMBP3B, RNF8, ROPN1, ROPN1L, RSPH1, RSPH6A, SEH1L, SEPTIN12, SEPTIN14, SLC26A3,
SPACA1, SPACDR, SPAG17, SPATA16, SPEF2, SPEM1, SPICE1, SPINK2B, SPPL2C, SYCP3, TDRD1, TDRD6, TDRD7, TDRKH, TMPRSS12, TNP1, TNP2, TPGS1, TRIP13, TSSK1, TSSK2, TSSK3, TSSK4, TSSK6, TTC12,
TTC21A, TTLL1, TUBG1, VDAC3, VPS13B, WASHC5, YIF1B, YTHDF2, ZAR1L, ZMYND12, ZMYND15, ZP3, ZPBP2
